indole-3-glycerol-phosphate lyase activity
Arabidopsis thaliana, Gene Ontology annotations

Catalysis of the reaction: (1S,2R)-1-C-(indol-3-yl)glycerol 3-phosphate = indole + D-glyceraldehyde 3-phosphate.

Identifier: GO:0033984
Parent terms: is a aldehyde-lyase activity
Aspect: molecular function
Evidence codes: IDA direct assay; IEA electronic annotation; ISS sequence or structural similarity

Genes annotated directly (2):
- TSA1: enables, IEA; ISS
- AT4G02610 (Aldolase-type TIM barrel family protein): enables, IDA PMID:18844775; IEA
